Relations of Homo sapiens TIPARP in curated interaction databases, through Pathway Commons (part 2 of 2)

TIPARP interacts with NOM1 (BioGRID) [PMID 35439318]; NONO (BioGRID) [PMID 35439318]; NOP14 (BioGRID) [PMID 35439318]; NOP2 (BioGRID) [PMID 35439318]; NOP56 (BioGRID) [PMID 35439318]; NOP58 (BioGRID) [PMID 35439318]; NOSIP (BioGRID) [PMID 35439318]; NPM1 (BioGRID) [PMID 35439318]; NSA2 (BioGRID) [PMID 35439318]; NSD1 (BioGRID) [PMID 35439318]; NSD2 (BioGRID) [PMID 35439318]; NSD3 (BioGRID) [PMID 35439318]; NSDHL (BioGRID) [PMID 35439318]; NSF (BioGRID) [PMID 35439318]; NSFL1C (BioGRID) [PMID 35439318]; NSRP1 (BioGRID) [PMID 35439318]; NSUN2 (BioGRID) [PMID 35439318]; NSUN4 (BioGRID) [PMID 35439318]; NSUN6 (BioGRID) [PMID 35439318]; NT5DC2 (BioGRID) [PMID 35439318]; NTMT1 (BioGRID) [PMID 35439318]; NUBP2 (BioGRID) [PMID 35439318]; NUDC (BioGRID) [PMID 35439318]; NUDCD2 (BioGRID) [PMID 35439318]; NUDT5 (BioGRID) [PMID 35439318].
TIPARP interacts with NUFIP2 (BioGRID) [PMID 35439318]; NUMA1 (BioGRID) [PMID 35439318]; NUP107 (BioGRID) [PMID 35439318]; NUP133 (BioGRID) [PMID 35439318]; NUP153 (BioGRID) [PMID 35439318]; NUP155 (BioGRID) [PMID 35439318]; NUP160 (BioGRID) [PMID 35439318]; NUP188 (BioGRID) [PMID 35439318]; NUP205 (BioGRID) [PMID 35439318]; NUP210 (BioGRID) [PMID 35439318]; NUP214 (BioGRID) [PMID 35439318]; NUP50 (BioGRID) [PMID 35439318]; NUP54 (BioGRID) [PMID 35439318]; NUP58 (BioGRID) [PMID 35439318]; NUP62 (BioGRID) [PMID 35439318]; NUP85 (BioGRID) [PMID 35439318]; NUP88 (BioGRID) [PMID 35439318]; NUP93 (BioGRID) [PMID 35439318]; NUP98 (BioGRID) [PMID 35439318]; NVL (BioGRID) [PMID 35439318]; NXF1 (BioGRID) [PMID 35439318]; OBI1 (BioGRID) [PMID 35439318]; OCRL (BioGRID) [PMID 35439318]; OGA (BioGRID) [PMID 35439318]; OGFR (BioGRID) [PMID 35439318].
TIPARP interacts with OGT (BioGRID) [PMID 35439318]; OPA1 (BioGRID) [PMID 35439318]; ORC2 (BioGRID) [PMID 35439318]; ORC3 (BioGRID) [PMID 35439318]; ORC4 (BioGRID) [PMID 35439318]; OSBP (BioGRID) [PMID 35439318]; OSBPL8 (BioGRID) [PMID 35439318]; OSTC (BioGRID) [PMID 35439318]; OTUB1 (BioGRID) [PMID 35439318]; OTUD4 (BioGRID) [PMID 35439318]; OXA1L (BioGRID) [PMID 35439318]; PABPC4 (BioGRID) [PMID 35439318]; PAF1 (BioGRID) [PMID 35439318]; PAICS (BioGRID) [PMID 35439318]; PAK2 (BioGRID) [PMID 35439318]; PAK4 (BioGRID) [PMID 35439318]; PALD1 (BioGRID) [PMID 35439318]; PARP1 (BioGRID) [PMID 35439318]; PATL1 (BioGRID) [PMID 35439318]; PAXIP1 (BioGRID) [PMID 35439318]; PBK (BioGRID) [PMID 35439318]; PBRM1 (BioGRID) [PMID 35439318]; PCBP1 (BioGRID) [PMID 35439318]; PCBP2 (BioGRID) [PMID 35439318]; PCF11 (BioGRID) [PMID 35439318].
TIPARP interacts with PCGF1 (BioGRID) [PMID 35439318]; PCGF6 (BioGRID) [PMID 35439318]; PCID2 (BioGRID) [PMID 35439318]; PCM1 (BioGRID) [PMID 35439318]; PCNP (BioGRID) [PMID 35439318]; PDAP1 (BioGRID) [PMID 35439318]; PDCD11 (BioGRID) [PMID 35439318]; PDCD5 (BioGRID) [PMID 35439318]; PDCD6IP (BioGRID) [PMID 35439318]; PDIA6 (BioGRID) [PMID 35439318]; PDLIM1 (BioGRID) [PMID 35439318]; PDLIM5 (BioGRID) [PMID 35439318]; PDS5A (BioGRID) [PMID 35439318]; PDS5B (BioGRID) [PMID 35439318]; PEG10 (BioGRID) [PMID 35439318]; PELO (BioGRID) [PMID 35439318]; PES1 (BioGRID) [PMID 35439318]; PFAS (BioGRID) [PMID 35439318]; PFKL (BioGRID) [PMID 35439318]; PFKM (BioGRID) [PMID 35439318]; PGAM5 (BioGRID) [PMID 35439318]; PHAX (BioGRID) [PMID 35439318]; PHF12 (BioGRID) [PMID 35439318]; PHF2 (BioGRID) [PMID 35439318]; PHF21A (BioGRID) [PMID 35439318].
TIPARP interacts with PHF3 (BioGRID) [PMID 35439318]; PHF8 (BioGRID) [PMID 35439318]; PHKA1 (BioGRID) [PMID 35439318]; PHKB (BioGRID) [PMID 35439318]; PIGN (BioGRID) [PMID 35439318]; PIH1D1 (BioGRID) [PMID 35439318]; PIK3C2A (BioGRID) [PMID 35439318]; PIKFYVE (BioGRID) [PMID 35439318]; PINX1 (BioGRID) [PMID 35439318]; PISD (BioGRID) [PMID 35439318]; PJA2 (BioGRID) [PMID 35439318]; PKM (BioGRID) [PMID 35439318]; PKN1 (BioGRID) [PMID 35439318]; PKN2 (BioGRID) [PMID 35439318]; PKP2 (BioGRID) [PMID 35439318]; PLAA (BioGRID) [PMID 35439318]; PLEKHA5 (BioGRID) [PMID 35439318]; PLIN3 (BioGRID) [PMID 35439318]; PLK1 (BioGRID) [PMID 35439318]; PLOD1 (BioGRID) [PMID 35439318]; PML (BioGRID) [PMID 35439318]; PMS1 (BioGRID) [PMID 35439318]; PMVK (BioGRID) [PMID 35439318]; PNO1 (BioGRID) [PMID 35439318]; POGZ (BioGRID) [PMID 35439318].
TIPARP interacts with POLA1 (BioGRID) [PMID 35439318]; POLA2 (BioGRID) [PMID 35439318]; POLD1 (BioGRID) [PMID 35439318]; POLD3 (BioGRID) [PMID 35439318]; POLE (BioGRID) [PMID 35439318]; POLE2 (BioGRID) [PMID 35439318]; POLR1C (BioGRID) [PMID 35439318]; POLR2B (BioGRID) [PMID 35439318]; POLR3A (BioGRID) [PMID 35439318]; POLR3F (BioGRID) [PMID 35439318]; POLRMT (BioGRID) [PMID 35439318]; POM121 (BioGRID) [PMID 35439318]; POM121C (BioGRID) [PMID 35439318]; POP1 (BioGRID) [PMID 35439318]; POU2F1 (BioGRID) [PMID 35439318]; PPAN (BioGRID) [PMID 35439318]; PPFIA1 (BioGRID) [PMID 35439318]; PPHLN1 (BioGRID) [PMID 35439318]; PPIL1 (BioGRID) [PMID 35439318]; PPM1G (BioGRID) [PMID 35439318]; PPME1 (BioGRID) [PMID 35439318]; PPP1R10 (BioGRID) [PMID 35439318]; PPP2R5D (BioGRID) [PMID 35439318]; PPP4R3A (BioGRID) [PMID 35439318]; PPP6C (BioGRID) [PMID 35439318].
TIPARP interacts with PPP6R3 (BioGRID) [PMID 35439318]; PQBP1 (BioGRID) [PMID 35439318]; PRC1 (BioGRID) [PMID 35439318]; PRCC (BioGRID) [PMID 35439318]; PRIM1 (BioGRID) [PMID 35439318]; PRKAA1 (BioGRID) [PMID 35439318]; PRKACA (BioGRID) [PMID 35439318]; PRKCD (BioGRID) [PMID 35439318]; PRKCI (BioGRID) [PMID 35439318]; PRKDC (BioGRID) [PMID 35439318]; PRKRA (BioGRID) [PMID 35439318]; PRMT3 (BioGRID) [PMID 35439318]; PRMT9 (BioGRID) [PMID 35439318]; PRORP (BioGRID) [PMID 35439318]; PROSER1 (BioGRID) [PMID 35439318]; PRP4K (BioGRID) [PMID 35439318]; PRPF3 (BioGRID) [PMID 35439318]; PRPF31 (BioGRID) [PMID 35439318]; PRPF4 (BioGRID) [PMID 35439318]; PRPF40A (BioGRID) [PMID 35439318]; PRPF6 (BioGRID) [PMID 35439318]; PRPF8 (BioGRID) [PMID 35439318]; PRPS2 (BioGRID) [PMID 35439318]; PRR12 (BioGRID) [PMID 35439318]; PRR14L (BioGRID) [PMID 35439318].
TIPARP interacts with PRRC2A (BioGRID) [PMID 35439318]; PSIP1 (BioGRID) [PMID 35439318]; PSMA3 (BioGRID) [PMID 35439318]; PSMA4 (BioGRID) [PMID 35439318]; PSMA5 (BioGRID) [PMID 35439318]; PSMA6 (BioGRID) [PMID 35439318]; PSMB2 (BioGRID) [PMID 35439318]; PSMC1 (BioGRID) [PMID 35439318]; PSMC2 (BioGRID) [PMID 35439318]; PSMC3 (BioGRID) [PMID 35439318]; PSMC4 (BioGRID) [PMID 35439318]; PSMC5 (BioGRID) [PMID 35439318]; PSMC6 (BioGRID) [PMID 35439318]; PSMD1 (BioGRID) [PMID 35439318]; PSMD10 (BioGRID) [PMID 35439318]; PSMD11 (BioGRID) [PMID 35439318]; PSMD12 (BioGRID) [PMID 35439318]; PSMD13 (BioGRID) [PMID 35439318]; PSMD2 (BioGRID) [PMID 35439318]; PSMD3 (BioGRID) [PMID 35439318]; PSMD4 (BioGRID) [PMID 35439318]; PSMD7 (BioGRID) [PMID 35439318]; PSME3 (BioGRID) [PMID 35439318]; PSME3IP1 (BioGRID) [PMID 35439318]; PSPC1 (BioGRID) [PMID 35439318].
TIPARP interacts with PTBP1 (BioGRID) [PMID 35439318]; PTCD3 (BioGRID) [PMID 35439318]; PTDSS1 (BioGRID) [PMID 35439318]; PTDSS2 (BioGRID) [PMID 35439318]; PTGES3 (BioGRID) [PMID 35439318]; PTK2 (BioGRID) [PMID 35439318]; PTRH2 (BioGRID) [PMID 35439318]; PUM1 (BioGRID) [PMID 35439318]; PUS1 (BioGRID) [PMID 35439318]; PUS7 (BioGRID) [PMID 35439318]; PYCR2 (BioGRID) [PMID 35439318]; PYCR3 (BioGRID) [PMID 35439318]; QARS1 (BioGRID) [PMID 35439318]; QRICH1 (BioGRID) [PMID 35439318]; QSER1 (BioGRID) [PMID 35439318]; RAB10 (BioGRID) [PMID 35439318]; RAB18 (BioGRID) [PMID 35439318]; RAB21 (BioGRID) [PMID 35439318]; RAB2A (BioGRID) [PMID 35439318]; RAB3GAP1 (BioGRID) [PMID 35439318]; RAB3GAP2 (BioGRID) [PMID 35439318]; RAB3IL1 (BioGRID) [PMID 35439318]; RAB5C (BioGRID) [PMID 35439318]; RAB7A (BioGRID) [PMID 35439318]; RAB8A (BioGRID) [PMID 35439318].
TIPARP interacts with RACGAP1 (BioGRID) [PMID 35439318]; RAD21 (BioGRID) [PMID 35439318]; RAD50 (BioGRID) [PMID 35439318]; RAD51 (BioGRID) [PMID 35439318]; RAD54B (BioGRID) [PMID 35439318]; RAD54L2 (BioGRID) [PMID 35439318]; RAF1 (BioGRID) [PMID 35439318]; RALGAPB (BioGRID) [PMID 35439318]; RAN (BioGRID) [PMID 35439318]; RANBP1 (BioGRID) [PMID 35439318]; RANBP2 (BioGRID) [PMID 35439318]; RANBP3 (BioGRID) [PMID 35439318]; RANGAP1 (BioGRID) [PMID 35439318]; RAPGEF3 (BioGRID) [PMID 35439318]; RARA (BioGRID) [PMID 35439318]; RARS1 (BioGRID) [PMID 35439318]; RAVER1 (BioGRID) [PMID 35439318]; RAVER2 (BioGRID) [PMID 35439318]; RB1 (BioGRID) [PMID 35439318]; RB1CC1 (BioGRID) [PMID 35439318]; RBBP4 (BioGRID) [PMID 35439318]; RBBP6 (BioGRID) [PMID 35439318]; RBBP7 (BioGRID) [PMID 35439318]; RBM10 (BioGRID) [PMID 35439318]; RBM12 (BioGRID) [PMID 35439318].
TIPARP interacts with RBM19 (BioGRID) [PMID 35439318]; RBM25 (BioGRID) [PMID 35439318]; RBM26 (BioGRID) [PMID 35439318]; RBM27 (BioGRID) [PMID 35439318]; RBM28 (BioGRID) [PMID 35439318]; RBM33 (BioGRID) [PMID 35439318]; RBX1 (BioGRID) [PMID 35439318]; RDH11 (BioGRID) [PMID 35439318]; RECQL (BioGRID) [PMID 35439318]; REPS1 (BioGRID) [PMID 35439318]; RESF1 (BioGRID) [PMID 35439318]; RET (BioGRID) [PMID 35439318]; RFC1 (BioGRID) [PMID 35439318]; RFC2 (BioGRID) [PMID 35439318]; RFC3 (BioGRID) [PMID 35439318]; RFC4 (BioGRID) [PMID 35439318]; RFC5 (BioGRID) [PMID 35439318]; RGPD3 (BioGRID) [PMID 35439318]; RHEB (BioGRID) [PMID 35439318]; RHOA (BioGRID) [PMID 35439318]; RHOG (BioGRID) [PMID 35439318]; RIC8A (BioGRID) [PMID 35439318]; RIF1 (BioGRID) [PMID 35439318]; RING1 (BioGRID) [PMID 35439318]; RIOK1 (BioGRID) [PMID 35439318].
TIPARP interacts with RIOK2 (BioGRID) [PMID 35439318]; RIPOR1 (BioGRID) [PMID 35439318]; RMI1 (BioGRID) [PMID 35439318]; RNF113A (BioGRID) [PMID 35439318]; RNF114 (BioGRID) [PMID 33961781, 35439318]; RNF166 (BioGRID) [PMID 33961781]; RNF169 (BioGRID) [PMID 35439318]; RNF2 (BioGRID) [PMID 35439318]; RNF20 (BioGRID) [PMID 35439318]; RNF214 (BioGRID) [PMID 35439318]; RNF40 (BioGRID) [PMID 35439318]; RNGTT (BioGRID) [PMID 35439318]; RNMT (BioGRID) [PMID 35439318]; RNPC3 (BioGRID) [PMID 35439318]; RNPS1 (BioGRID) [PMID 35439318]; RO60 (BioGRID) [PMID 35439318]; RPA1 (BioGRID) [PMID 35439318]; RPA2 (BioGRID) [PMID 35439318]; RPA3 (BioGRID) [PMID 35439318]; RPAP1 (BioGRID) [PMID 35439318]; RPAP3 (BioGRID) [PMID 35439318]; RPL10 (BioGRID) [PMID 35439318]; RPL11 (IntAct/BioGRID) [PMID 30021884]; RPL12 (BioGRID) [PMID 35439318]; RPL13A (BioGRID) [PMID 35439318].
TIPARP interacts with RPL14 (BioGRID) [PMID 35439318]; RPL17 (BioGRID) [PMID 35439318]; RPL21 (BioGRID) [PMID 35439318]; RPL23 (BioGRID) [PMID 35439318]; RPL24 (BioGRID) [PMID 35439318]; RPL26 (BioGRID) [PMID 35439318]; RPL27 (BioGRID) [PMID 35439318]; RPL28 (BioGRID) [PMID 35439318]; RPL3 (BioGRID) [PMID 35439318]; RPL32 (BioGRID) [PMID 35439318]; RPL34 (BioGRID) [PMID 35439318]; RPL35 (BioGRID) [PMID 35439318]; RPL35A (BioGRID) [PMID 35439318]; RPL37A (BioGRID) [PMID 35439318]; RPL38 (BioGRID) [PMID 35439318]; RPL4 (BioGRID) [PMID 35439318]; RPL5 (BioGRID) [PMID 35439318]; RPL6 (BioGRID) [PMID 35439318]; RPL7A (BioGRID) [PMID 35439318]; RPL7L1 (BioGRID) [PMID 35439318]; RPL9 (BioGRID) [PMID 35439318]; RPL9P7 (BioGRID) [PMID 35439318]; RPL9P8 (BioGRID) [PMID 35439318]; RPLP1 (BioGRID) [PMID 35439318]; RPLP2 (BioGRID) [PMID 35439318].
TIPARP interacts with RPN1 (BioGRID) [PMID 35439318]; RPN2 (BioGRID) [PMID 35439318]; RPRD1B (BioGRID) [PMID 35439318]; RPRD2 (BioGRID) [PMID 35439318]; RPS10 (BioGRID) [PMID 35439318]; RPS13 (BioGRID) [PMID 35439318]; RPS19 (BioGRID) [PMID 35439318]; RPS23 (BioGRID) [PMID 35439318]; RPS24 (BioGRID) [PMID 35439318]; RPS26 (BioGRID) [PMID 35439318]; RPS27 (BioGRID) [PMID 35439318]; RPS27L (BioGRID) [PMID 35439318]; RPS4X (BioGRID) [PMID 35439318]; RPS5 (BioGRID) [PMID 35439318]; RPS6 (BioGRID) [PMID 35439318]; RPS6KA1 (BioGRID) [PMID 35439318]; RPS6KA3 (BioGRID) [PMID 35439318]; RPS8 (BioGRID) [PMID 35439318]; RRBP1 (BioGRID) [PMID 35439318]; RREB1 (BioGRID) [PMID 35439318]; RRP12 (BioGRID) [PMID 35439318]; RRP1B (BioGRID) [PMID 35439318]; RRP8 (BioGRID) [PMID 35439318]; RSL1D1 (BioGRID) [PMID 35439318]; RTCB (BioGRID) [PMID 35439318].
TIPARP interacts with RTF1 (BioGRID) [PMID 35439318]; RTL8C (BioGRID) [PMID 35439318]; RTN4 (BioGRID) [PMID 35439318]; RTRAF (BioGRID) [PMID 35439318]; RUFY1 (BioGRID) [PMID 35439318]; RUVBL1 (BioGRID) [PMID 35439318]; RUVBL2 (BioGRID) [PMID 35439318]; SACS (BioGRID) [PMID 35439318]; SAFB (BioGRID) [PMID 35439318]; SAFB2 (BioGRID) [PMID 35439318]; SALL2 (BioGRID) [PMID 35439318]; SAMHD1 (BioGRID) [PMID 35439318]; SAP130 (BioGRID) [PMID 35439318]; SARNP (BioGRID) [PMID 35439318]; SART1 (BioGRID) [PMID 35439318]; SART3 (BioGRID) [PMID 35439318]; SATB1 (BioGRID) [PMID 35439318]; SBNO1 (BioGRID) [PMID 35439318]; SCAF11 (BioGRID) [PMID 35439318]; SCAMP3 (BioGRID) [PMID 35439318]; SCFD1 (BioGRID) [PMID 35439318]; SCFD2 (BioGRID) [PMID 35439318]; SCML2 (BioGRID) [PMID 35439318]; SCRIB (BioGRID) [PMID 35439318]; SCYL1 (BioGRID) [PMID 35439318].
TIPARP interacts with SCYL2 (BioGRID) [PMID 35439318]; SEC16A (BioGRID) [PMID 35439318]; SEC24A (BioGRID) [PMID 35439318]; SEC24B (BioGRID) [PMID 35439318]; SEC61A1 (BioGRID) [PMID 35439318]; SEC63 (BioGRID) [PMID 35439318]; SENP1 (BioGRID) [PMID 35439318]; SENP3 (BioGRID) [PMID 35439318]; SEPTIN11 (BioGRID) [PMID 35439318]; SEPTIN2 (BioGRID) [PMID 35439318]; SEPTIN7 (BioGRID) [PMID 35439318]; SEPTIN9 (BioGRID) [PMID 35439318]; SERBP1 (BioGRID) [PMID 35439318]; SERPINH1 (BioGRID) [PMID 35439318]; SETD1A (BioGRID) [PMID 35439318]; SETD2 (BioGRID) [PMID 35439318]; SETDB1 (BioGRID) [PMID 35439318]; SETX (BioGRID) [PMID 35439318]; SF1 (BioGRID) [PMID 35439318]; SF3A1 (BioGRID) [PMID 35439318]; SF3A2 (BioGRID) [PMID 35439318]; SF3B1 (BioGRID) [PMID 35439318]; SF3B2 (BioGRID) [PMID 35439318]; SF3B3 (BioGRID) [PMID 35439318]; SF3B5 (BioGRID) [PMID 35439318].
TIPARP interacts with SF3B6 (BioGRID) [PMID 35439318]; SFPQ (BioGRID) [PMID 35439318]; SFSWAP (BioGRID) [PMID 35439318]; SFXN1 (BioGRID) [PMID 35439318]; SFXN4 (BioGRID) [PMID 35439318]; SH3PXD2B (BioGRID) [PMID 35439318]; SHPK (BioGRID) [PMID 35439318]; SHROOM2 (BioGRID) [PMID 35439318]; SHTN1 (BioGRID) [PMID 35439318]; SIN3A (BioGRID) [PMID 35439318]; SKA1 (BioGRID) [PMID 35439318]; SKA2 (BioGRID) [PMID 35439318]; SKA3 (BioGRID) [PMID 35439318]; SKIC3 (BioGRID) [PMID 35439318]; SLC1A5 (BioGRID) [PMID 35439318]; SLC25A10 (BioGRID) [PMID 35439318]; SLC25A11 (BioGRID) [PMID 35439318]; SLC25A13 (BioGRID) [PMID 35439318]; SLC25A22 (BioGRID) [PMID 35439318]; SLC25A24 (BioGRID) [PMID 35439318]; SLC27A4 (BioGRID) [PMID 35439318]; SLC2A1 (BioGRID) [PMID 35439318]; SLC35E1 (BioGRID) [PMID 35439318]; SLC4A1AP (BioGRID) [PMID 35439318]; SLK (BioGRID) [PMID 35439318].
TIPARP interacts with SLTM (BioGRID) [PMID 35439318]; SMARCA1 (BioGRID) [PMID 35439318]; SMARCA4 (BioGRID) [PMID 35439318]; SMARCA5 (BioGRID) [PMID 35439318]; SMARCAD1 (BioGRID) [PMID 35439318]; SMARCC1 (BioGRID) [PMID 35439318]; SMARCC2 (BioGRID) [PMID 35439318]; SMARCD2 (BioGRID) [PMID 35439318]; SMARCD3 (BioGRID) [PMID 35439318]; SMARCE1 (BioGRID) [PMID 35439318]; SMC1A (BioGRID) [PMID 35439318]; SMC2 (BioGRID) [PMID 35439318]; SMC3 (BioGRID) [PMID 35439318]; SMC4 (BioGRID) [PMID 35439318]; SMC5 (BioGRID) [PMID 35439318]; SMC6 (BioGRID) [PMID 35439318]; SMCHD1 (BioGRID) [PMID 35439318]; SMN1 (BioGRID) [PMID 35439318]; SMN2 (BioGRID) [PMID 35439318]; SMPD4 (BioGRID) [PMID 35439318]; SMYD3 (BioGRID) [PMID 35439318]; SNCA (BioGRID) [PMID 35439318]; SND1 (BioGRID) [PMID 35439318]; SNRNP200 (BioGRID) [PMID 35439318]; SNRNP70 (BioGRID) [PMID 35439318].
TIPARP interacts with SNRPC (BioGRID) [PMID 35439318]; SNRPD1 (BioGRID) [PMID 35439318]; SNRPD2 (BioGRID) [PMID 35439318]; SNRPD3 (BioGRID) [PMID 35439318]; SNRPE (BioGRID) [PMID 35439318]; SNTB2 (BioGRID) [PMID 35439318]; SNU13 (BioGRID) [PMID 35439318]; SNW1 (BioGRID) [PMID 35439318]; SNX1 (BioGRID) [PMID 35439318]; SNX2 (BioGRID) [PMID 35439318]; SNX3 (BioGRID) [PMID 35439318]; SNX5 (BioGRID) [PMID 35439318]; SNX6 (BioGRID) [PMID 35439318]; SNX9 (BioGRID) [PMID 35439318]; SOAT1 (BioGRID) [PMID 35439318]; SON (BioGRID) [PMID 35439318]; SOX2 (BioGRID) [PMID 35439318]; SPAG5 (BioGRID) [PMID 35439318]; SPAG9 (BioGRID) [PMID 35439318]; SPART (BioGRID) [PMID 35439318]; SPATA2 (BioGRID) [PMID 35439318]; SPATA7 (BioGRID) [PMID 35439318]; SPCS2 (BioGRID) [PMID 35439318]; SPDL1 (BioGRID) [PMID 35439318]; SPEN (BioGRID) [PMID 35439318].
TIPARP interacts with SPTAN1 (BioGRID) [PMID 35439318]; SPTBN1 (BioGRID) [PMID 35439318]; SRBD1 (BioGRID) [PMID 35439318]; SRCAP (BioGRID) [PMID 35439318]; SRFBP1 (BioGRID) [PMID 35439318]; SRP68 (BioGRID) [PMID 35439318]; SRP72 (BioGRID) [PMID 35439318]; SRP9 (BioGRID) [PMID 35439318]; SRPRA (BioGRID) [PMID 35439318]; SRPRB (BioGRID) [PMID 35439318]; SRRM1 (BioGRID) [PMID 35439318]; SRRM2 (BioGRID) [PMID 35439318]; SRRT (BioGRID) [PMID 35439318]; SRSF1 (BioGRID) [PMID 35439318]; SRSF10 (BioGRID) [PMID 35439318]; SRSF7 (BioGRID) [PMID 35439318]; SSB (BioGRID) [PMID 35439318]; SSR3 (BioGRID) [PMID 35439318]; SSRP1 (BioGRID) [PMID 35439318]; STAT1 (BioGRID) [PMID 35439318]; STAT3 (BioGRID) [PMID 35439318]; STAU1 (BioGRID) [PMID 35439318]; STAU2 (BioGRID) [PMID 35439318]; STIM1 (BioGRID) [PMID 35439318]; STIP1 (BioGRID) [PMID 35439318].
TIPARP interacts with STK3 (BioGRID) [PMID 35439318]; STK4 (BioGRID) [PMID 35439318]; STMN1 (BioGRID) [PMID 35439318]; STOM (BioGRID) [PMID 35439318]; STOML2 (BioGRID) [PMID 35439318]; STRN4 (BioGRID) [PMID 35439318]; STT3A (BioGRID) [PMID 35439318]; STT3B (BioGRID) [PMID 35439318]; STXBP2 (BioGRID) [PMID 35439318]; SUCLG1 (BioGRID) [PMID 35439318]; SUDS3 (BioGRID) [PMID 35439318]; SUGP1 (BioGRID) [PMID 35439318]; SUGP2 (BioGRID) [PMID 35439318]; SUMO1 (BioGRID) [PMID 35439318]; SUN1 (BioGRID) [PMID 35439318]; SUPT16H (BioGRID) [PMID 35439318]; SUPT20H (BioGRID) [PMID 35439318]; SURF4 (BioGRID) [PMID 35439318]; SUZ12 (BioGRID) [PMID 35439318]; SYAP1 (BioGRID) [PMID 35439318]; SYMPK (BioGRID) [PMID 35439318]; SYNCRIP (BioGRID) [PMID 35439318]; SYNRG (BioGRID) [PMID 35439318]; SYTL4 (BioGRID) [PMID 35439318]; TAB1 (BioGRID) [PMID 35439318].
TIPARP interacts with TACC2 (BioGRID) [PMID 35439318]; TACC3 (BioGRID) [PMID 35439318]; TADA1 (BioGRID) [PMID 35439318]; TAF1 (BioGRID) [PMID 35439318]; TAF10 (BioGRID) [PMID 35439318]; TAF15 (BioGRID) [PMID 35439318]; TAF4 (BioGRID) [PMID 35439318]; TAF5L (BioGRID) [PMID 35439318]; TAF6 (BioGRID) [PMID 35439318]; TAF7 (BioGRID) [PMID 35439318]; TAF9 (BioGRID) [PMID 35439318]; TAF9B (BioGRID) [PMID 35439318]; TAGLN2 (BioGRID) [PMID 35439318]; TAMM41 (BioGRID) [PMID 35439318]; TANK (BioGRID) [PMID 35439318]; TAOK3 (BioGRID) [PMID 35439318]; TARDBP (BioGRID) [PMID 35439318]; TARS2 (BioGRID) [PMID 35439318]; TASOR (BioGRID) [PMID 35439318]; TASOR2 (BioGRID) [PMID 35439318]; TBC1D10B (BioGRID) [PMID 35439318]; TBC1D15 (BioGRID) [PMID 35439318]; TBCD (BioGRID) [PMID 35439318]; TBL1X (BioGRID) [PMID 35439318]; TBL1XR1 (BioGRID) [PMID 35439318].
TIPARP interacts with TBL2 (BioGRID) [PMID 35439318]; TBRG4 (BioGRID) [PMID 35439318]; TCAF1 (BioGRID) [PMID 35439318]; TCERG1 (BioGRID) [PMID 35439318]; TCF12 (BioGRID) [PMID 35439318]; TDP2 (BioGRID) [PMID 35439318]; TECR (BioGRID) [PMID 35439318]; TELO2 (BioGRID) [PMID 35439318]; TET1 (BioGRID) [PMID 35439318]; TET2 (BioGRID) [PMID 35439318]; TEX10 (BioGRID) [PMID 35439318]; TFB1M (BioGRID) [PMID 35439318]; TFB2M (BioGRID) [PMID 35439318]; TFDP1 (BioGRID) [PMID 35439318]; TFIP11 (BioGRID) [PMID 35439318]; THAP11 (BioGRID) [PMID 35439318]; THOC2 (BioGRID) [PMID 35439318]; THRAP3 (BioGRID) [PMID 35439318]; THUMPD1 (BioGRID) [PMID 35439318]; TIGAR (BioGRID) [PMID 35439318]; TIMELESS (BioGRID) [PMID 35439318]; TIPRL (BioGRID) [PMID 35439318]; TJP1 (BioGRID) [PMID 35439318]; TJP2 (BioGRID) [PMID 35439318]; TKT (BioGRID) [PMID 35439318].
TIPARP interacts with TLK2 (BioGRID) [PMID 35439318]; TLN1 (BioGRID) [PMID 35439318]; TMEM126A (BioGRID) [PMID 35439318]; TMEM165 (BioGRID) [PMID 35439318]; TMEM209 (BioGRID) [PMID 35439318]; TMEM214 (BioGRID) [PMID 35439318]; TMEM33 (BioGRID) [PMID 35439318]; TMEM41B (BioGRID) [PMID 35439318]; TMOD3 (BioGRID) [PMID 35439318]; TMPO (BioGRID) [PMID 35439318]; TNKS1BP1 (BioGRID) [PMID 35439318]; TNPO1 (BioGRID) [PMID 35439318]; TNPO3 (BioGRID) [PMID 35439318]; TNRC6A (BioGRID) [PMID 35439318]; TNRC6B (BioGRID) [PMID 35439318]; TNS3 (BioGRID) [PMID 35439318]; TOMM22 (BioGRID) [PMID 35439318]; TONSL (BioGRID) [PMID 35439318]; TOP1 (BioGRID) [PMID 35439318]; TOP2A (BioGRID) [PMID 35439318]; TOP3A (BioGRID) [PMID 35439318]; TOPBP1 (BioGRID) [PMID 35439318]; TOR1AIP1 (BioGRID) [PMID 35439318]; TOX4 (BioGRID) [PMID 35439318]; TP53BP1 (BioGRID) [PMID 35439318].
TIPARP interacts with TP53RK (BioGRID) [PMID 35439318]; TPD52 (BioGRID) [PMID 35439318]; TPD52L2 (BioGRID) [PMID 35439318]; TPR (BioGRID) [PMID 35439318]; TPX2 (BioGRID) [PMID 35439318]; TRA2A (BioGRID) [PMID 35439318]; TRA2B (BioGRID) [PMID 35439318]; TRABD (BioGRID) [PMID 35439318]; TRAPPC8 (BioGRID) [PMID 35439318]; TRIM22 (BioGRID) [PMID 35439318]; TRIM24 (BioGRID) [PMID 35439318]; TRIM25 (BioGRID) [PMID 35439318]; TRIM28 (BioGRID) [PMID 35439318]; TRIM33 (BioGRID) [PMID 35439318]; TRIP11 (BioGRID) [PMID 35439318]; TRIP12 (BioGRID) [PMID 35439318]; TRIP13 (BioGRID) [PMID 35439318]; TRIP4 (BioGRID) [PMID 35439318]; TRIP6 (BioGRID) [PMID 35439318]; TRIR (BioGRID) [PMID 35439318]; TRMT10C (BioGRID) [PMID 35439318]; TRMT1L (BioGRID) [PMID 35439318]; TRMT5 (BioGRID) [PMID 35439318]; TRNT1 (BioGRID) [PMID 35439318]; TRPS1 (BioGRID) [PMID 35439318].
TIPARP interacts with TRRAP (BioGRID) [PMID 35439318]; TSFM (BioGRID) [PMID 35439318]; TTC1 (BioGRID) [PMID 35439318]; TTC27 (BioGRID) [PMID 35439318]; TTC9C (BioGRID) [PMID 35439318]; TTF2 (BioGRID) [PMID 35439318]; TTI1 (BioGRID) [PMID 35439318]; TTK (BioGRID) [PMID 35439318]; TTLL12 (BioGRID) [PMID 35439318]; TTN (BioGRID) [PMID 35439318]; TUBA1C (BioGRID) [PMID 35439318]; TUBA4A (BioGRID) [PMID 35439318]; TUBB3 (BioGRID) [PMID 35439318]; TUBB8 (BioGRID) [PMID 35439318]; TUBG1 (BioGRID) [PMID 35439318]; TUBGCP2 (BioGRID) [PMID 35439318]; TUBGCP3 (BioGRID) [PMID 35439318]; TWF2 (BioGRID) [PMID 35439318]; TXLNA (BioGRID) [PMID 35439318]; TXLNG (BioGRID) [PMID 35439318]; TXN (BioGRID) [PMID 35439318]; TXNL1 (BioGRID) [PMID 35439318]; TYMS (BioGRID) [PMID 35439318]; UBAC2 (BioGRID) [PMID 35439318]; UBAP2 (BioGRID) [PMID 35439318].
TIPARP interacts with UBAP2L (BioGRID) [PMID 35439318]; UBE2O (BioGRID) [PMID 35439318]; UBE3A (BioGRID) [PMID 35439318]; UBLCP1 (BioGRID) [PMID 35439318]; UBN1 (BioGRID) [PMID 35439318]; UBN2 (BioGRID) [PMID 35439318]; UBR4 (BioGRID) [PMID 35439318]; UBR5 (BioGRID) [PMID 35439318]; UCHL5 (BioGRID) [PMID 35439318]; UCK2 (BioGRID) [PMID 35439318]; UFL1 (BioGRID) [PMID 35439318]; UIMC1 (BioGRID) [PMID 35439318]; UMPS (BioGRID) [PMID 35439318]; UNC45A (BioGRID) [PMID 35439318]; UPF1 (BioGRID) [PMID 35439318]; UPF2 (BioGRID) [PMID 35439318]; UQCRC2 (BioGRID) [PMID 35439318]; USO1 (BioGRID) [PMID 35439318]; USP10 (BioGRID) [PMID 35439318]; USP15 (BioGRID) [PMID 35439318]; USP16 (BioGRID) [PMID 35439318]; USP28 (BioGRID) [PMID 35439318]; USP34 (BioGRID) [PMID 35439318]; USP42 (BioGRID) [PMID 35439318]; USP5 (BioGRID) [PMID 35439318].
TIPARP interacts with USP7 (BioGRID) [PMID 35439318]; USP9X (BioGRID) [PMID 35439318]; UTP14A (BioGRID) [PMID 35439318]; UTP20 (BioGRID) [PMID 35439318]; UTP25 (BioGRID) [PMID 35439318]; UTP6 (BioGRID) [PMID 35439318]; UTS2 (BioGRID) [PMID 35439318]; VARS1 (BioGRID) [PMID 35439318]; VBP1 (BioGRID) [PMID 35439318]; VIM (BioGRID) [PMID 35439318]; VPS16 (BioGRID) [PMID 35439318]; VPS33B (BioGRID) [PMID 35439318]; VPS37A (BioGRID) [PMID 35439318]; VPS45 (BioGRID) [PMID 35439318]; VPS52 (BioGRID) [PMID 35439318]; VRK1 (BioGRID) [PMID 35439318]; VRK2 (BioGRID) [PMID 35439318]; WAPL (BioGRID) [PMID 35439318]; WASL (BioGRID) [PMID 35439318]; WBP11 (BioGRID) [PMID 35439318]; WDHD1 (BioGRID) [PMID 35439318]; WDR33 (BioGRID) [PMID 35439318]; WDR36 (BioGRID) [PMID 35439318]; WDR5 (BioGRID) [PMID 35439318]; WDR59 (BioGRID) [PMID 35439318].
TIPARP interacts with WDR70 (BioGRID) [PMID 35439318]; WDR75 (BioGRID) [PMID 35439318]; WIPI2 (BioGRID) [PMID 35439318]; WIZ (BioGRID) [PMID 35439318]; WNK1 (BioGRID) [PMID 35439318]; WNK2 (BioGRID) [PMID 35439318]; WNK3 (BioGRID) [PMID 35439318]; WRNIP1 (BioGRID) [PMID 35439318]; XAB2 (BioGRID) [PMID 35439318]; XIAP (BioGRID) [PMID 35439318]; XPC (BioGRID) [PMID 35439318]; XPO4 (BioGRID) [PMID 35439318]; XPO5 (BioGRID) [PMID 35439318]; XPO7 (BioGRID) [PMID 35439318]; XPOT (BioGRID) [PMID 35439318]; XRCC5 (BioGRID) [PMID 35439318]; XRCC6 (BioGRID) [PMID 35439318]; XRN1 (BioGRID) [PMID 35439318]; XRN2 (BIND/IntAct/BioGRID) [PMID 15231747, 35439318]; YAP1 (BioGRID) [PMID 35439318]; YARS1 (BioGRID) [PMID 35439318]; YARS2 (BioGRID) [PMID 35439318]; YEATS2 (BioGRID) [PMID 35439318]; YIF1B (BioGRID) [PMID 35439318]; YLPM1 (BioGRID) [PMID 35439318].
TIPARP interacts with YME1L1 (BioGRID) [PMID 35439318]; YTHDC1 (BioGRID) [PMID 35439318]; YTHDC2 (BioGRID) [PMID 35439318]; YTHDF2 (BioGRID) [PMID 35439318]; ZBED4 (BioGRID) [PMID 35439318]; ZBTB10 (BioGRID) [PMID 35439318]; ZBTB21 (BioGRID) [PMID 35439318]; ZBTB33 (BioGRID) [PMID 35439318]; ZC3H11A (BioGRID) [PMID 35439318]; ZC3H14 (BioGRID) [PMID 35439318]; ZC3H15 (BioGRID) [PMID 35439318]; ZC3H18 (BioGRID) [PMID 35439318]; ZC3H4 (BioGRID) [PMID 35439318]; ZC3HAV1 (BioGRID) [PMID 35439318]; ZC3HC1 (BioGRID) [PMID 35439318]; ZCCHC3 (BioGRID) [PMID 35439318]; ZCCHC8 (BioGRID) [PMID 35439318]; ZFC3H1 (BioGRID) [PMID 35439318]; ZFHX3 (BioGRID) [PMID 35439318]; ZFP91 (BioGRID) [PMID 35439318]; ZFYVE16 (BioGRID) [PMID 35439318]; ZGRF1 (BioGRID) [PMID 35439318]; ZMAT2 (BioGRID) [PMID 35439318]; ZMYM1 (BioGRID) [PMID 35439318]; ZMYM2 (BioGRID) [PMID 35439318].
TIPARP interacts with ZMYM3 (BioGRID) [PMID 35439318]; ZMYM4 (BioGRID) [PMID 35439318]; ZMYND8 (BioGRID) [PMID 35439318]; ZNF106 (BioGRID) [PMID 35439318]; ZNF148 (BioGRID) [PMID 35439318]; ZNF280C (BioGRID) [PMID 35439318]; ZNF280D (BioGRID) [PMID 35439318]; ZNF281 (BioGRID) [PMID 35439318]; ZNF292 (BioGRID) [PMID 35439318]; ZNF318 (BioGRID) [PMID 35439318]; ZNF462 (BioGRID) [PMID 35439318]; ZNF512 (BioGRID) [PMID 35439318]; ZNF516 (BioGRID) [PMID 35439318]; ZNF592 (BioGRID) [PMID 35439318]; ZNF609 (BioGRID) [PMID 35439318]; ZNF622 (BioGRID) [PMID 35439318]; ZNF638 (BioGRID) [PMID 35439318]; ZNF644 (BioGRID) [PMID 35439318]; ZNF687 (BioGRID) [PMID 35439318]; ZRANB2 (BioGRID) [PMID 35439318]; ZW10 (BioGRID) [PMID 35439318]; ZYX (BioGRID) [PMID 35439318]; ZZZ3 (BioGRID) [PMID 35439318].